# neuroblast migration

Organism: Rattus norvegicus
Source: Gene Ontology annotations
Aspect: biological process
Evidence codes: ISO sequence orthology

The orderly movement of a neuroblast from one site to another, often during the development of a multicellular organism or multicellular structure. A neuroblast is any cell that will divide and give rise to a neuron.

Genes annotated directly (4):
- Ankrd11 (ankyrin repeat domain 11): acts upstream of or within, ISO
- Nfix (nuclear factor I X): acts upstream of or within, ISO | involved in, ISO
- Pds5a (PDS5 cohesin associated factor A): acts upstream of or within, ISO
- Six3 (SIX homeobox 3): involved in, ISO

Identifier: GO:0097402
Parent terms: is a cell migration
